Organism: Bos taurus
Source: Gene Ontology annotations
Aspect: biological process
Evidence codes: IBA biological aspect of ancestor; IEA electronic annotation; ISS sequence or structural similarity

Genes annotated directly (3):
- PHKG2 (phosphorylase kinase catalytic subunit gamma 2): involved in, IEA; IBA
- PPP1R3C (protein phosphatase 1 regulatory subunit 3C): involved in, ISS
- UGP2 (UDP-glucose pyrophosphorylase 2): involved in, IBA

Genes annotated directly: involved in, IEA (7):
- PHKB (phosphorylase kinase regulatory subunit beta)
- PHKA1 (phosphorylase kinase regulatory subunit alpha 1)
- PRKAG2 (protein kinase AMP-activated non-catalytic subunit gamma 2)
- GSK3B
- PHKG1 (phosphorylase kinase catalytic subunit gamma 1)
- PYGL
- PHKA2 (phosphorylase kinase regulatory subunit alpha 2)

Further genes annotated to more specific terms (18):
- AGL (amylo-alpha-1, 6-glucosidase, 4-alpha-glucanotransferase)
- ATG12 (autophagy related 12)
- ATG2A (autophagy related 2A)
- ATG3 (autophagy related 3)
- EPM2A (EPM2A glucan phosphatase, laforin)
- GAA (alpha glucosidase)
- GBE1 (1,4-alpha-glucan branching enzyme 1)
- GYG1 (glycogenin 1)
- GYG2 (glycogenin 2)
- GYS1
- GYS2
- NHLRC1 (NHL repeat containing E3 ubiquitin protein ligase 1)
- NR1D1 (nuclear receptor subfamily 1 group D member 1)
- PGM2 (phosphoglucomutase 2)
- PYGB
- PYGM
- RB1CC1 (RB1 inducible coiled-coil 1)
- STBD1 (starch binding domain 1)

GO term: glycogen metabolic process
The chemical reactions and pathways involving glycogen, a polydisperse, highly branched glucan composed of chains of D-glucose residues in alpha-(1->4) glycosidic linkage, joined together by alpha-(1->6) glycosidic linkages.
Identifier: GO:0005977
Synonyms: glycogen metabolism
Parent terms: is a energy reserve metabolic process; is a glucan metabolic process
Child terms with annotated genes: glycogen biosynthetic process (12); glycogen catabolic process (13)
